Organism: Caenorhabditis elegans
Source: Gene Ontology annotations
Aspect: cellular component
Evidence codes: IBA biological aspect of ancestor; IDA direct assay; IEA electronic annotation

Genes annotated directly (3):
- immt-1 (MICOS complex subunit MIC60-1): part of, IDA PMID:20578245
- immt-2 (MICOS complex subunit MIC60-2): part of, IDA PMID:20578245
- R04F11.2: part of, IBA; IEA

Genes annotated directly: part of, IBA (5):
- asb-1
- asb-2
- asg-1
- asg-2
- R53.4

Genes annotated directly: part of, IEA; IBA (7):
atp-2 atp-1 Y82E9BR.3 atp-6 F58F12.1 atp-4 atp-5

Genes annotated directly: part of, IEA (5):
hpo-18, R05D3.6, T26E3.7, Y69A2AR.18, ZC262.5

GO term: proton-transporting ATP synthase complex
A proton-transporting two-sector ATPase complex that catalyzes the phosphorylation of ADP to ATP during oxidative phosphorylation. The complex comprises a membrane sector (F0) that carries out proton transport and a cytoplasmic compartment sector (F1) that catalyzes ATP synthesis by a rotational mechanism; the extramembrane sector (containing 3 a and 3 b subunits) is connected via the d-subunit to the membrane sector by several smaller subunits. Within this complex, the g and e subunits and the 9-12 c subunits rotate by consecutive 120 degree angles and perform parts of ATP synthesis. This movement is driven by the hydrogen ion electrochemical potential gradient.
Identifier: GO:0045259
Synonyms: F1-F0 complex; hydrogen-translocating F-type ATPase complex; hydrogen-transporting ATP synthase complex
Parent terms: is a proton-transporting two-sector ATPase complex; is a cation channel complex; is a respiratory chain complex; is a catalytic complex
